Gene set: Kidney_CT1_Afferent Arteriole Endothelial Cell
Species: Homo sapiens
Database: Harmonizome dataset HuBMAP ASCT+B Annotations
Link: http://purl.obolibrary.org/obo/CL_1001096
Set type: cell type
Association: gene-cell type associations from curated genetic association studies
Measurement: association by various assays and literature curation

Genes (7):
- SERPINE2 (serpin family E member 2)
- PECAM1 (platelet and endothelial cell adhesion molecule 1)
- SLC14A1 (solute carrier family 14 member 1 (Kidd blood group))
- ADAMTS6 (ADAM metallopeptidase with thrombospondin type 1 motif 6)
- TM4SF1 (transmembrane 4 L six family member 1)
- PALMD (palmdelphin)
- SOX17 (SRY-box transcription factor 17)
